Cell type: Macrophage, Breast, Metaplastic breast carcinoma 
Species: Homo sapiens
Database: CellMarker 2.0
Cell Ontology: CL:0000235
Papers: Quantitative proteomic landscape of metaplastic breast carcinoma pathological subtypes and their relationship to triple-negative tumors. Nature communications 2020 (PMID 32265444)
Tissue: Breast
Condition: Metaplastic breast carcinoma 

Marker genes (2):
- CD209 (CD209 molecule): experiment (PMID 32265444)
- CDH5 (cadherin 5): experiment (PMID 32265444)
